autosomal recessive intellectual developmental disorder 82
Danio rerio, Alliance of Genome Resources disease annotations

An autosomal recessive intellectual developmental disorder characterized by global developmental delay with motor and speech delay, variably impaired intellectual development, and behavioral abnormalities has material basis in homozygous mutation in the NSUN6 gene on chromosome 10p12.

Identifier: DOID:0060947
Parent terms: is a autosomal recessive intellectual developmental disorder
Evidence codes: IEA electronic annotation

Associated genes (1):
- nsun6 (NOP2/Sun RNA methyltransferase 6): implicated via orthology, IEA based on NSUN6 (Hsa)
